Organism: Homo sapiens
Source: DisGeNET, all sources
Class: Disease or Syndrome

Score 0.3 or more (3):
MED12, ZDHHC9, UPF3B

Score below 0.1, mostly text-mined (4):
- FBN1 (fibrillin 1)
- GLI3 (GLI family zinc finger 3)
- MECP2 (methyl-CpG binding protein 2)
- RCOR1 (REST corepressor 1)

Disease: Lujan Fryns syndrome
UMLS: C0796022
